low-density lipoprotein particle remodeling
Bos taurus, Gene Ontology annotations

The acquisition, loss or modification of a protein or lipid within a low-density lipoprotein particle, including the hydrolysis of triglyceride by hepatic lipase, with the subsequent loss of free fatty acid, and the transfer of cholesterol esters from LDL to a triglyceride-rich lipoprotein particle by cholesteryl ester transfer protein (CETP), with the simultaneous transfer of triglyceride to LDL.

Identifier: GO:0034374
Synonyms: LDL remodeling; LDL remodelling; low-density lipoprotein particle remodelling
Parent terms: is a plasma lipoprotein particle remodeling
Aspect: biological process
Evidence codes: IEA electronic annotation; ISS sequence or structural similarity

Genes annotated directly (1):
- PLA2G3 (phospholipase A2 group III): involved in, IEA; ISS

Genes annotated directly: involved in, IEA (4):
APOE, APOB, APOA2, LIPC
